microRNA set: CCUUCAU
Species: Rattus norvegicus
Database: miEAA, miRBase Seed family mature

microRNAs (1):
- rno-miR-205
